Gene list: ercc4
Species: Homo sapiens
Database: Harmonizome dataset GeneRIF Biological Term Annotations
Description: excision repair cross-complementation group 4. The protein encoded by this gene forms a complex with ERCC1 and is involved in the 5' incision made during nucleotide excision repair. This complex is a structure specific DNA repair endonuclease that interacts with EME1. Defects in this gene are a cause of xeroderma pigmentosum complementation group F (XP-F), or xeroderma pigmentosum VI (XP6).[provided by RefSeq, Mar 2009] (NCBI Entrez Gene Database, 2072)
Set type: biological term
Association: gene-biological term associations from literature-supported statements describing functions of genes
Measurement: association by literature curation

Genes (16):
XRCC1 BID BRCA2 ATR ERCC3 BRCA1 NAT2 PGR MIR192 ERCC2 ERCC1 TNF ERCC4 NR1H2 CASP10 MBD4
